intracranial berry aneurysm 12
Mus musculus, Alliance of Genome Resources disease annotations

An intracranial berry aneurysm that is characterized by rupture of an intracranial aneurysm, an outpouching or sac-like widening of a cerebral artery, leads to a subarachnoid hemorrhage, a sudden-onset disease that can lead to severe disability and death and that has material basis in heterozygous mutation in the THSD1 gene on chromosome 13q14.

Identifier: DOID:0080975
Synonyms: ANIB12
Parent terms: is a intracranial berry aneurysm
Evidence codes: IEA electronic annotation

Associated genes (1):
- Thsd1 (thrombospondin, type I, domain 1): implicated via orthology, IEA based on THSD1 (Hsa)
